Phenotype: hemoglobin binding
Species: Danio rerio
Database: ZFIN single-gene phenotypes, by affected structure or process
Description: Binding to hemoglobin, an oxygen carrying, conjugated protein containing four heme groups and globin.
Identifier: GO:0030492
Synonyms: haemoglobin binding
Parent terms: is a protein binding
Aspect: molecular function

Genes whose perturbation gives this phenotype (1):
- ppox (protoporphyrinogen oxidase): (disrupted) ppox<t23572/t23572> (TU) ZDB-PUB-080616-23
